Phosphorylase kinase subunits (PHK)
Homo sapiens, HGNC gene groups

References: PMID:22969083, PMID:30659246.

Identifier: HGNC group 2140

Members (8):
CALM1, CALM2, CALM3, PHKA1, PHKA2, PHKB, PHKG1, PHKG2
